Organism: Caenorhabditis elegans
Source: WormBase development annotations

Genes expressed at this stage: WBPaper00040986 (108):
hlh-26, nhr-23, ceh-27, tbx-38, nhr-49, F21D5.9, ceh-6, attf-4, hlh-16, zip-8, ref-2, B0310.2, tps-2, fkh-4, tbx-11, pal-1, nhr-79, elt-6, nhr-25, nhr-57, C50F7.5, die-1, mir-57, nhr-171, pros-1,
isw-1, lgmn-1, dmd-4, eef-1A.1, cnd-1, pha-4, rbm-26, cwn-1, mab-5, sma-9, ceh-16, sup-37, F16B12.6, nhr-68, T22C8.3, tbx-35, hlh-3, lin-32, mml-1, C25D7.10, gadr-1, hlh-1, tlp-1, alr-1, lin-39,
tbx-37, dpl-1, tbx-8, egl-5, eor-1, lin-1, lin-26, sdz-38, ceh-21, cep-1, dpy-31, nfyb-1, attf-2, R144.3, lin-13, mel-28, elt-1, pgp-3, rad-54.L2, pbrm-1, hnd-1, tbx-9, lsy-27, mnm-2, lir-2,
myrf-2, elt-2, glp-1, his-72, nhr-67, hmg-1.2, ceh-41, dsl-1, swsn-7, saeg-2, madf-10, dhhc-10, unc-130, mir-61, mep-1, vab-7, ceh-43, pes-1, nob-1, zip-9, ref-1, egl-27, nhr-69, nhr-2, pgp-2,
lin-11, pax-3, moe-3, cdc-5L, ceh-36, ceh-32, ges-1, sdz-28

Life stage: 227 min post first-cleavage Ce
The time period encompassing the 227th minute post first cleavage at 20 Centigrade with respect to Sulston's lineage tree.
Identifier: WBls:0000338
Parent terms: is a occurrent; is a C. elegans life stage occurring during gastrulation; part of gastrulating embryo Ce
